Organism: Homo sapiens
Source: RegNetwork

Targets (63):
- ADAMTS1 (ADAM metallopeptidase with thrombospondin type 1 motif 1)
- ADRB2 (adrenoceptor beta 2)
- AKT1 (AKT serine/threonine kinase 1)
- ALDH1A1 (aldehyde dehydrogenase 1 family member A1)
- APC (APC regulator of Wnt signaling pathway)
- ATP1A1 (ATPase Na+/K+ transporting subunit alpha 1)
- ATRX (ATRX chromatin remodeler)
- AXL (AXL receptor tyrosine kinase)
- BRCA1 (BRCA1 DNA repair associated)
- CCDC85B (coiled-coil domain containing 85B)
- CCND1 (cyclin D1)
- CCNE1 (cyclin E1)
- CDH1 (cadherin 1)
- CDKN1A (cyclin dependent kinase inhibitor 1A)
- CDKN2A (cyclin dependent kinase inhibitor 2A)
- CDKN2B (cyclin dependent kinase inhibitor 2B)
- CIITA (class II major histocompatibility complex transactivator)
- CPEB1 (cytoplasmic polyadenylation element binding protein 1)
- DACT3 (dishevelled binding antagonist of beta catenin 3)
- DNMT1 (DNA methyltransferase 1)
- DNMT3A (DNA methyltransferase 3 alpha)
- DNMT3B (DNA methyltransferase 3 beta)
- E2F6 (E2F transcription factor 6)
- EED (embryonic ectoderm development)
- FBXO32 (F-box protein 32)
- FOXC1 (forkhead box C1)
- GTF3C1 (general transcription factor IIIC subunit 1)
- HDAC1 (histone deacetylase 1)
- HOXB13 (homeobox B13)
- IGFBP1 (insulin like growth factor binding protein 1)
- KLHDC2 (kelch domain containing 2)
- KPNB1 (karyopherin subunit beta 1)
- MMP2 (matrix metallopeptidase 2)
- MST1 (macrophage stimulating 1)
- MYC (MYC proto-oncogene, bHLH transcription factor)
- NINL (ninein like)
- PAX8 (paired box 8)
- PCNA (proliferating cell nuclear antigen)
- PEBP1 (phosphatidylethanolamine binding protein 1)
- PHF1 (PHD finger protein 1)
- PIN4 (peptidylprolyl cis/trans isomerase, NIMA-interacting 4)
- PIP5K1C (phosphatidylinositol-4-phosphate 5-kinase type 1 gamma)
- POLA2 (DNA polymerase alpha 2, accessory subunit)
- POLR3D (RNA polymerase III subunit D)
- PRL (prolactin)
- PSMB6 (proteasome 20S subunit beta 6)
- PTEN (phosphatase and tensin homolog)
- RPLP0 (ribosomal protein lateral stalk subunit P0)
- RPN2 (ribophorin II)
- RUNX3 (RUNX family transcription factor 3)
- SATB1 (SATB homeobox 1)
- SFRP1 (secreted frizzled related protein 1)
- SKIC8 (SKI8 subunit of superkiller complex)
- SMS (spermine synthase)
- SNAI2 (snail family transcriptional repressor 2)
- SSTR1 (somatostatin receptor 1)
- SUZ12 (SUZ12 polycomb repressive complex 2 subunit)
- TP53 (tumor protein p53)
- TWIST1 (twist family bHLH transcription factor 1)
- VAV1 (vav guanine nucleotide exchange factor 1)
- VDR (vitamin D receptor)
- WSB2 (WD repeat and SOCS box containing 2)
- ZMYND11 (zinc finger MYND-type containing 11)

Regulator: EZH2 (enhancer of zeste 2 polycomb repressive complex 2 subunit)
